# SPEN (spen family transcriptional repressor)

Organism: Homo sapiens
Source: ChEA3 tissue library, adipose
Content: genes co-expressed with the factor in samples of this tissue

Co-expressed genes (300):
EP300, KMT2A, CREBBP, HECTD4, WNK1, YLPM1, ERC1, PRDM2, FAM193A, KMT2D, KMT2C, MTCL2, ASH1L, BPTF, KMT2E, RP11-274B21.1, CDC42BPA, KANSL1, KAT6B, NUP214, SRCAP, NHSL2, ZNF142, GATAD2B, CLASP1,
HIVEP1, HIPK2, PEAK1, NCOA6, MYCBP2, UTRN, PCNT, SIN3A, PRRC2C, SRRM2, KAT6A, MPV17L, CFLAR, NPIPB4, CHD6, GPATCH8, ZNF609, ABI2, BAZ2B, AFF1, TREH, SYNE2, TUT4, BOD1L1, BRD10,
SETD5, ALMS1, NIPBL, RBM28, SPDYE16, MAML3, USF3, CBFA2T2, TJP1, GOLGB1, DNHD1, DIP2C-AS1, MYORG, CNOT4, MBD5, KCNC4, SMG1, SZT2, NCOA1, VPS13B, GIGYF2, CCDC30, KALRN, ZNF814, PCDHB13,
SCAF4, ZNF407, RUNX1T1, SLFN12L, NBPF9, ATF7, HUWE1, NRDE2, ATXN2, MAML2, PPP1R12B, AGO3, KDM3B, CDK12, ANKRD36B, LPP, PHACTR4, ARHGAP26, ZNF264, VPS13D, RDH16, NOPCHAP1, PCM1, EP400P1, ARID1B,
ZFHX4, BCAS3, REL, SYNE3, MDM4, FBXL20, RP11-124L9.2, C4BPB, NCOR1, PLEKHM3, DMD, HERC1, ERVW-1, SYNRG, SHROOM4, RALGAPA2, MTRFR, KCNB1, ZNF592, CYB5R5, NFAT5, ZNF471, TTC34, DPY19L2P2, AC008072.1,
UBR4, TRRAP, MED13L, EP400, NFX1, GALR1, HYPK, ARHGAP31, HERC2, POTEC, RREB1, BDP1, MACF1, CYP3A5, NF1, TCAF2, ZMIZ1, KIF1B, SOX5, RPAP2, PER2, NFIA, ACSM2A, ANO2, UBN2,
CBX5, TTC28, ALG11, ZNF587, PHF3, WTIP, PATE4, AAK1, STARD9, GADL1, AKR1B15, BRD4, GON4L, ABCC9, TNRC6C, PTPRS, SCAPER, CREB3L2, TMEM106A, INO80C, PRPF8, AKNA, BAZ2A, RP11-536C10.3, ZNF670-ZNF695,
ARID1A, POM121, RLIMP1, TAF1, HIVEP2, WDFY2, SCAND2P, USP36, CCDC122, AKAP9, TPH2, SHPRH, CDC42BPB, LARP1, CTD-2554C21.2, ZZEF1, STAG3, RP1-76C18.1, RNF213, PLXNA4, FGF13, RP11-188C12.2, ATP10B, ZNF493, CARINH,
SMARCC2, XRCC2, ZHX2, KCNV1, ERICH1, CFAP251, PGM5P2, HTT, C2CD3, GTF2IP12, ANKRD17, RP11-15J10.8, TPR, PTPN14, NFIC, WHAMMP3, TEX9, GOLGA8R, GARRE1, DIAPH2, FRMD4A, CCDC85C, SPINK9, ZNF532, PRRC2B,
GABPB2, LARP4B, CCDC171, ARHGEF11, TULP4, CCSER1, ATP11A, L3MBTL1, INTU, GLB1L3, PTPN3, AC073333.1, RP11-386I23.1, MLLT10, ZSCAN30, FAM228B, WDFY3, TLN2, PHF21A, ZNF236, AGAP1, C12orf60, RP11-455G16.1, HELZ, RSF1,
ZFYVE26, CTCFL, MYLK3, ANKRD36BP2, ZNF366, HTN1, MRTFB, DOCK1, POLR2J3, MED12, SMARCA2, KIAA1328, ZNF141, FBXO15, AC090094.1, PDE6A, KYNU, ZNF347, MAST4, CCDC144A, NOTCH2NLA, QSER1, RP11-9J18.1, LRRC37A4P, NCBP3,
TNS1, SBF2, ATF7IP, ARHGAP35, ZSCAN25, ANKRD20A19P, SPDYE2, ADAM32, TMEM63A, ARHGEF9, IGFL4, CRYBG3, KIAA2012, UNC80, POM121C, KIAA1671, INO80D, ASXL2, UVSSA, PCDHB11, PROSER3, RP11-646I6.3, FAM120B, BICRAL, EFHC1
